GO term: retinol O-fatty-acyltransferase activity
Species: Homo sapiens
Database: Gene Ontology annotations
Description: Catalysis of the reaction: acyl-CoA + retinol = CoA + retinyl ester.
Identifier: GO:0050252
Parent terms: is a acyltransferase activity, transferring groups other than amino-acyl groups
Aspect: molecular function
Evidence codes: EXP inferred from experiment; IBA biological aspect of ancestor; IDA direct assay; IEA electronic annotation

Genes annotated directly (5):
- AWAT2 (acyl-CoA wax alcohol acyltransferase 2): enables, EXP PMID:15220349; EXP PMID:16106050; IDA PMID:24799687; EXP PMID:28096191; 2 more
- DGAT1 (diacylglycerol O-acyltransferase 1): enables, EXP PMID:16214399; IEA
- DGAT2 (diacylglycerol O-acyltransferase 2): enables, EXP PMID:16214399; IEA
- MOGAT3 (monoacylglycerol O-acyltransferase 3): enables, IEA
- PNPLA4 (patatin like domain 4, phospholipase and triacylglycerol lipase): enables, IEA
